Organism: Homo sapiens
Source: Enrichr library Virus-Host PPI P-HIPSTer 2020
Set type: human proteins that interact, or are predicted to interact, with a virus or viral protein
Resource: http://phipster.org/

Genes (21):
- AP2A1 (adaptor related protein complex 2 subunit alpha 1)
- APP (amyloid beta precursor protein)
- BRCA1 (BRCA1 DNA repair associated)
- CUL1 (cullin 1)
- EP300 (EP300 lysine acetyltransferase)
- ESR1 (estrogen receptor 1)
- FN1 (fibronectin 1)
- GRB2 (growth factor receptor bound protein 2)
- HSPA5 (heat shock protein family A (Hsp70) member 5)
- ITGA4 (integrin subunit alpha 4)
- NPM1 (nucleophosmin 1)
- SFN (stratifin)
- SRC (SRC proto-oncogene, non-receptor tyrosine kinase)
- STAT1 (signal transducer and activator of transcription 1)
- STAT3 (signal transducer and activator of transcription 3)
- YWHAB (tyrosine 3-monooxygenase/tryptophan 5-monooxygenase activation protein beta)
- YWHAE (tyrosine 3-monooxygenase/tryptophan 5-monooxygenase activation protein epsilon)
- YWHAG (tyrosine 3-monooxygenase/tryptophan 5-monooxygenase activation protein gamma)
- YWHAH (tyrosine 3-monooxygenase/tryptophan 5-monooxygenase activation protein eta)
- YWHAQ (tyrosine 3-monooxygenase/tryptophan 5-monooxygenase activation protein theta)
- YWHAZ (tyrosine 3-monooxygenase/tryptophan 5-monooxygenase activation protein zeta)

Set: STL polyomavirus VP1
